Periplaneta americana: curated Gene Ontology annotations
Source: UniProt-GOA
Evidence codes: EXP inferred from experiment; IDA direct assay; ISS sequence or structural similarity; NAS non-traceable author statement

extracellular region (cellular component, GO:0005576)
- burs (Bursicon): located in, IDA PMID:12271490
- P86414 (Allatotropin-related peptide): located in, ISS
- P11496 (Corazonin): located in, IDA PMID:2753132

mitochondrial inner membrane (cellular component, GO:0005743)
- COII (Cytochrome c oxidase subunit 2): located in, ISS

plasma membrane (cellular component, GO:0005886)
- D0E0C2 (Sodium channel protein PaFPC1): located in, EXP PMID:28183995

chitin-based cuticle sclerotization (biological process, GO:0007593)
- burs: involved in, NAS PMID:12271490

cuticle pigmentation (biological process, GO:0048067)
- burs: involved in, NAS PMID:12271490

positive regulation of heart contraction (biological process, GO:0045823)
- P11496: involved in, IDA PMID:2753132

regulation of muscle contraction (biological process, GO:0006937)
- P0DSM6 (Tropomyosin Per a 7.0101): involved in, ISS
- P0DSM7 (Tropomyosin Per a 7.0102): involved in, ISS
- C5J049 (Tropomyosin Per a 7.0103): involved in, ISS

cytochrome-c oxidase activity (molecular function, GO:0004129)
- COII: enables, ISS

hormone activity (molecular function, GO:0005179)
- burs: enables, NAS PMID:12271490

neuropeptide hormone activity (molecular function, GO:0005184)
- P11496: enables, IDA PMID:2753132

protein homodimerization activity (molecular function, GO:0042803)
- P0DSM6: enables, ISS
- P0DSM7: enables, ISS
- C5J049: enables, ISS
